Compound: ANTHRONE
Species: Homo sapiens
Database: DSigDB
Evidence: PubChem bioassay activity

Targets (1):
- ESR1 (estrogen receptor 1): Potency 7.7507 uM
